Gene list: cervical cancer
Species: Homo sapiens
Database: Harmonizome dataset DISEASES Text-mining Gene-Disease Association Evidence Scores
Description: A female reproductive organ cancer that is located_in the cervix. (Human Disease Ontology, DOID_4362)
Set type: disease
Association: gene-disease associations from automated text-mining of biomedical literature
Measurement: association by text-mining

Genes (869):
GP5, TP53, GP6, CDKN2A, OR2AG1, SMUG1, UBE3A, CD4, BAX, FHIT, AKAP13, NOL7, CASP3, B4GALT5, RUBCNL, HLA-C, EGFR, BIRC5, DLG1, TERT, PTGS2, CCND1, DAPK1, CDH1, TRHDE,
VEGFC, CDKN1A, ANXA5, CASP8, IFT122, NBPF8, ERBB2, VEGFA, PAX1, PCNA, MMP2, TMCC1, HLA-A, HIF1A, HLA-B, HLA-DPB2, LRIG2, CD44, AKT1, LRIG1, SCN10A, CASP9, CADM1, YY1, TYMP,
EPB41L3, CCNB1, KRT19, CCNA1, SLC10A2, SLC46A2, MMP9, MDM2, LMX1A, SGO1, SOX1, GSTM1, TGFB1, UBE2C, HRAS, JUN, RB1, MIR203A, EBAG9, MTHFR, TIMP2, MICA, RASSF1, MCM5, CDH13,
FASLG, MTMR12, IGFBP3, DOC2B, BCL2, ESR1, MCM7, NKX6-1, PTEN, RARB, UBE2S, CA9, XRCC1, CDK2, FOXP3, ZNF582, GSTA3, BCL2L1, GSTA2, CTLA4, GSTA4, STAT3, TENT4A, GSTA1, PGR,
NBPF10, LY6G6E, THOC7, PRIM2, ATP13A3, MRPL36, ZNF614, USP16, CHERP, HDAC9, AKTIP, GSTT4, GSTT1, PPP2R1B, PARP1, KRT14, AQP8, PPP1R1C, ST6GAL1, RFC4, KRT10, LRIG3, BMI1, ANXA8L1, EXOSC7,
KRT32, OSMR, HSPA4, NPTX1, GAPDH, PIWIL1, SIX1, KLRK1, MKI67, KRT7, TFPI2, ZNF10, TOPAZ1, EEF1G, HLA-DQB1, TNFSF10, SLC2A1, FOS, MTOR, VOPP1, TSPO, CYP1A1, TUT7, IGKV1D-13, HLA-DQB3,
ACTB, SERPINB4, CREM, TIMP3, TOP1, ZNF671, RCN2, BECN1, NOL4, TLR9, HSP90B1, MIR214, DNMT1, IFNA1, PLAAT1, ANXA2, TNF, MIR146A, SRSF1, HBA2, ACTG1, NOTCH1, HOXC10, MID2, KRT6C,
TWIST2, PIK3CA, MIR100, H3-4, RPS12, MCM2, HBA1, CD34, HLA-DQA1, TMEM87B, CD79A, PLAU, PLIN3, SIPA1L1, OSCP1, CDC6, ENOX2, DKK3, PUM1, TCEA2, SPC25, GSTP1, CDK4, RPS6KA4, EIF4A1,
PDPN, MACC1, NCR2, UBL3, ATRAID, ZDHHC3, TLR3, TAFA4, KIF25, MCM3, IL10, HID1, STK11, BSG, ERCC1, F8, DNAJC9, CALR, HLA-G, INTS1, HIPK2, MYC, XRCC3, UBE2K, ARL6IP1,
GALNT7, FRAT2, SKP2, RRH, SPC24, PAIP1, CUEDC1, XRCC6, ST3GAL4, KIF3B, BLCAP, SOD2, PNPLA1, DROSHA, PCCA, HNF4A, PTPRR, KRT17, NUP210, MORF4L2, NDUFS6, IMP3, MYBL2, PCDH10, ATAD3A,
HIC1, DNTT, CPEB3, SFRP4, CA12, ZMYND8, WNT10B, SLC45A2, HLTF, OGDHL, AKAP4, FADD, MCM6, KRT13, TCEA1, MLH1, JAM3, SIPA1, TMC8, GNB1L, LHX6, CD276, DAP, HLA-DRB4, IGF2,
PRRC2A, SMAD4, GSDMD, ZNF350, IGF1R, DHRS4, KLK7, CEACAM5, GADD45A, KATNAL2, CDC20, HK2, KRT35, IL2, CDYL, IL6, HS3ST2, MMP7, APRG1, SLC25A36, FOXM1, NCAM1, KRAS, SYCP2, LYVE1,
ABCF3, AKR1E2, PSMD6, GLB1, CDKN1B, SCAMP1, IGF1, ZMAT3, SCX, ALB, ENO2, MAL, CDC25C, TLR4, PDYN, PCBP1, NUF2, FRAT1, AKNA, WNT2B, LACTB2, BRCA1, CDK1, TIMP1, NRAS,
API5, GTF2H3, AHR, LAMB3, IDO1, TP63, ZNF516, RFC5, PLOD2, SCRIB, SHCBP1, DNMT3B, ZHX2, BRD9, CARTPT, MIR15B, ATM, HES4, KMT5A, SRY, JPT1, RFC3, GTF2B, TWIST1, PRKAA1,
PTGER4, PEBP1, ENDOG, DTX3L, CLEC3B, CENPU, SP1, WNT2, SYT9, SRP72, EZH2, HOXB4, SMAD2, BIRC2, AARSD1, PPP1R7, LARP7, KRT20, SOX2, HDAC10, TARS1, FAF1, CDH2, ANXA8, RUVBL1,
SYCP3, PIWIL2, SFRP1, TMC6, S100P, HOXC13, TOP2A, MUC5B, CIP2A, MFNG, LCK, POLD3, CD82, GINS1, IFNG, TMEM98, MIR21, APAF1, EPS8, BCL2L2, EZR, CSF2, KRT5, PLXNB1, CYGB,
GPX5, AURKA, MMP1, ANG, CLPTM1L, NDUFA13, SLC5A7, PRDX3, GPX4, FLNA, TMF1, PROX1, SHQ1, CD80, SPINK1, PHF5A, MIR145, IRF1, HLA-DQA2, FAM162A, POU4F1, FEZF1, CCNL1, TXNL1, CTNNB1,
CAV1, MTDH, RPSA, SLC39A6, SRC, STAT1, CDKN3, KRT18, MPIG6B, GPX1, GNPDA1, SF3B2, MCM4, IGHV3-30, POLK, FEZF2, USP12, ICAM1, CAT, TGM1, ENO1, PRAMEF20, TAGLN2, C1QBP, ALPP,
CD247, ALPG, AP3D1, ALPL, TBP, DDIT3, CAPN6, HDAC1, PRF1, SFRP2, RAB5A, ST3GAL1, AMHR2, RALY, OGN, MZF1, EEF1A1, COL18A1, CD83, TP73, XIAP, KRT4, GGH, APOBEC2, HNRNPA2B1,
SFRP5, AMOTL1, HLA-DPB1, LRRC38, BAG1, MSH2, SLC12A6, MCM10, RNF26, S100A9, SOX17, JAG1, E2F5, SERPINA9, MAX, RNASEL, USP46, CDC27, E2F4, ZNF91, ID1, MRFAP1, HDLBP, CDX2, PAOX,
ANAPC4, TYMS, POLR2E, AQP3, MICB, FGFR2, CHD4, CD40, PRKDC, TANK, FOSL1, HPGDS, ASXL3, MRI1, EIF4E, CLIC3, TPM4, FGD5, MTR, SPP1, CARD6, MET, MRGBP, SPAG9, PSG2,
RRAS, PRDX1, NCF2, BAK1, DFFA, TLR7, GAGE12G, RPL39L, INA, MIB1, SEMA4C, SERPINB13, TMBIM6, IL4, LIN54, RBM23, BNIP3, LGALS7B, POLE2, IL1B, TGFBR2, ZBTB7A, PER1, HPSE, ZAR1,
CALML5, TIPARP, JUND, VWA5A, ABCA3, DUSP3, PXN, CTSB, PRKCD, TNFRSF18, KRT8, KHDRBS1, PHACTR3, PCDH11Y, STIM1, CEBPD, B3GAT1, GIPC2, PACS1, LIF, PARP4, F2, CXCL8, TAGLN, PTGS1,
FN1, SLC52A3, CYP2E1, TLR8, RYBP, MTA1, GTF2H4, ID3, STK17A, SOX14, AKIP1, CORT, HCCAT5, HOXC9, MYB, CCL2, RNF114, UBR4, IFNB1, PIP5KL1, SORBS2, HNRNPAB, DIABLO, GIPC3, PIWIL4,
CDK19, CSN2, CGGBP1, CXCL12, AURKB, RAD51D, POLA1, AFP, MIR10A, RECK, ABCG2, UHRF1, RXFP3, ANAPC5, FGF2, MAPK3, C19orf33, LRRC3B, CXCR4, PML, SEC62, TAP1, NUCKS1, ZFYVE9, TNFRSF1A,
GZMB, GPC3, CCR7, NKX2-8, BTLA, LHFPL6, SERPINB3, CARD17P, B3GALT4, PDGFRA, KPNA2, RECQL4, THBS1, KLRF1, BIRC3, ARID1A, PEF1, LYZ, DICER1, POMP, PCDH11X, USP11, CCNB2, HNRNPA1, WNT5A,
HES5, CPEB1, KMT2E, ZC3H12D, WIF1, NMT2, NUCLEOLIN, PIN1, PIK3R4, ZNF347, KIF15, ERCC2, NCOA1, MRPS23, KPNB1, RPL4, CASP7, CHEK1, LDOC1, TCF4, SERPINH1, SEMA4D, PIGT, RBBP4, HMOX2,
PUF60, ANXA6, HNRNPD, OAS3, PCDHGA10, PRDX2, MCRIP2, IPO5, NDUFS3, RCC1, CDCA8, MUL1, AGRN, SLC25A30, ERBB4, CSAG3, CSAG2, RRM2B, CCNG1, COL25A1, LRRN1, ITGA2, SYP, RHOA, HSPB1,
TAPBP, ALG3, TFDP2, PINX1, MIR22, USP2, FGFR3, TNFRSF21, EBF3, BCL2L11, CCR2, SPAG5, XPO1, ZNF35, WDR59, IL1A, HDAC4, SDC1, CEP55, SOCS1, NTN4, MIR95, CANX, NDRG1, CASP6,
KAT2B, IFNK, STAT5B, HELZ, MIR96, HSPD1, RAB8A, CRTC1, MAML2, KCNH6, CALD1, HSPE1, HMGA2, IL10RB, IL12RB2, HCK, IL10RA, BANP, PIAS3, CNN1, TRIO, MAGEE1, SCIN, BRDT, IL12RB1,
MUC6, MIR10B, CHGA, CD109, CALB2, TRIM27, VIL1, CKS2, AMY1C, AMY1A, AMY1B, ITPKC, PDZD2, ARNT, MLF1, RGS1, TMPRSS4, SLC22A3, PAX8, TBX2, MLH3, ETV5, HDGF, SLURP1, REV1,
WT1, IFI30, SIAH1, ACADVL, SEPTIN2, IFITM1, CYP26A1, PMS2, RAD52, CHFR, UBIAD1, AZGP1, DVL1, NKX2-1, RAPGEF1, SMPD2, SYNE1, RHAG, ERAP1, KITLG, MSH6, CXCR1, ITGA6, KCNE1, NDUFC2,
SLC17A5, CXCR2, TSPAN1, ADAT2, TEP1, CSNK2B, SUB1, MVP, POMC, OAZ1, LGALS9, BAG3, UPK3A, IGFBP6, FOLR2, CXCL14, LIG1, CRK, MUC16, DCLK3, BIRC7, NME1, CEACAM6, PLIN2, TMEM54,
CD24, DNASE1, DPP10, IFITM2, ROCK2, ARHGDIA, CDC25B, DAXX, CD226, RPGRIP1L, GATA6, CDK7, ROCK1P1, NFIA, CEBPB, NFIB, FOLR1, HSP90AB1, MIR31, FXYD5, RTN4, PSCA, AVP, PHB1, ROCK1,
LIG4, NME1-NME2, GRAP2, NFKB1, SFN, CD74, LORICRIN, ITGB1, THEM4, AXIN2, GPER1, SLPI, SLC6A14, MX2, ELP1, CLEC3A, A1BG, CLEC2B, GAGE12F
